Organism: Homo sapiens
Source: GenCC gene-disease validity submissions

Genes (1):
- MERTK (MER proto-oncogene, tyrosine kinase): definitive (autosomal recessive, ClinGen) PMID:10699188 PMID:12556419

Disease: MERTK-related retinopathy
Identifier: MONDO:0800394
